GPI anchor biosynthetic process (GO:0006506)
Caenorhabditis elegans, WormEnrichr library GO Biological Process AutoRIF Predicted zscore

Set type: genes predicted for the term from their co-expression with genes already linked to it

Genes (199):
aagr-4 AC3.5 acdh-9 acox-1.2 acox-1.4 acs-5 act-5 adt-2 alh-3 alp-1 amt-4 asb-2 asg-2 asp-2 atn-1 bas-1 bcat-1 bcf-1 C05D12.3 C06G1.1 C14H10.3 C18A11.3 C18B2.5 C23H3.2 C44B7.11
C55A6.12 cdh-10 cept-1 cgr-1 clec-57 col-125 col-144 col-166 col-168 col-169 col-17 col-170 cpr-5 cpz-2 csq-1 ctsa-2 ctsa-3.1 dct-18 dct-6 dec-7 dhcr-24 dhs-28 dhs-3 dpy-13 dpy-18
dpy-5 dpy-8 dpyd-1 dsc-4 ech-5 eelo-2 elo-2 elo-3 exc-15 F01G10.10 F07A11.4 F09B12.3 F16F9.4 F21D5.3 F46C8.8 F53B3.6 F56F10.1 far-8 fkb-3 gcp-2.1 gcst-1 gei-1 gldc-1 glt-1 gly-5
gly-8 got-1.2 grd-1 gst-26 gst-27 gst-36 gta-1 H43E16.1 haf-4 haf-9 hex-2 hpo-34 hrg-11.3 hyl-2 idhg-2 ifb-1 ifb-2 ifd-1 inx-15 inx-16 itx-1 K03B8.6 K09E2.3 K09G1.1 K12H4.7
lbp-6 lev-11 lon-8 mans-2 maph-1.1 mct-3 mct-4 mlt-8 mlt-9 mrp-3 mrps-27 mua-3 mua-6 nas-15 nas-37 nep-17 nep-22 nhx-2 nkb-3 nra-4 nrfl-1 nspg-13 nspg-6 oac-46 pan-1
pat-2 pcp-1 pcp-2 pcp-3 pcp-4 pept-1 pes-7 pes-9 pgm-2 pgp-3 pho-1 pmt-2 pqn-35 ptc-3 ptr-1 ptr-11 ptr-14 ptr-18 ptr-21 R07E3.1 R09H10.5 rol-6 scav-1 sdha-1 slc-36.2
sma-5 smp-2 spig-11 spin-1 spl-1 sptl-1 sptl-2 sqt-1 sqt-2 strt-10 T03D8.6 T04B8.5 T05E12.6 T08B1.1 T16G12.1 T19D12.1 T21C9.6 tag-297 tba-4 tdo-2 test-1 trak-1 tyr-6 ucr-2.2 ugt-16
ugt-17 ugt-21 ugt-48 unc-52 vab-19 vha-11 vha-12 vha-15 vha-16 vha-20 vha-6 W10C8.5 xdh-1 Y16B4A.2 Y32F6A.4 Y43C5A.2 Y47G6A.19 Y54F10AM.8 Y7A5A.1 ZC434.9 zig-12 zipt-13 ZK1307.1 ZK1321.4
